Organism: Homo sapiens
Source: miEAA, miRBase Seed family mature

microRNAs (1):
hsa-miR-541-5p

microRNA set: AAGGAUU
